# BCL2 homology region 3 (BH3) only

Organism: Homo sapiens
Source: HGNC gene groups

The BH3-only subset of the Bcl-2 family of proteins contain only a single BH3-domain. The BH3-only members play a key role in promoting apoptosis. The BH3-only family members are Bim, Bid, BAD and others. Various apoptotic stimuli induce expression and/or activation of specific BH3-only family members, which translocate to the mitochondria and initiate Bax/Bak-dependent apoptosis. References: PMID:25565426.

Members (11):
BAD, BBC3, BCL2L11, BID, BIK, BMF, BNIP1, BNIP3, HRK, PMAIP1, RTL10

Identifier: HGNC group 1277
Parent terms: subgroup of BCL2 family (BCL2)
